Organism: Homo sapiens
Source: GenCC gene-disease validity submissions

Genes (1):
- CARD8 (caspase recruitment domain family member 8): limited (unknown, Labcorp Genetics (formerly Invitae)) PMID:29408806 PMID:29473046; supportive (autosomal dominant, Orphanet) PMID:29408806

Disease: inflammatory bowel disease 30
Identifier: MONDO:0033643
